autosomal recessive intellectual developmental disorder 54
Rattus norvegicus, Rat Genome Database disease ontology annotations

An autosomal recessive intellectual developmental disorder that has material basis in homozygous mutation in the TNIK gene on chromosome 3q26.

Identifier: DOID:0081216
Synonyms: intellectual developmental disorder 54; INTELLECTUAL DISABILITY, AUTOSOMAL RECESSIVE 54; Mental Retardation, Autosomal Recessive 54; MRT54; TNIK-RELATED CONDITION; TNK1-RELATED CONDITION
Parent terms: is a autosomal recessive intellectual developmental disorder
Evidence codes: ISO sequence orthology

Genes annotated directly (2):
- Tnik (TRAF2 and NCK interacting kinase): ISO from OMIM; ISO from ClinVar PMID:25741868
- Tnk1 (tyrosine kinase, non-receptor, 1): ISO from ClinVar PMID:28492532
